Organism: Homo sapiens
Source: Gene Ontology annotations
Aspect: molecular function
Evidence codes: IBA biological aspect of ancestor; IEA electronic annotation; ISS sequence or structural similarity

Genes annotated directly (1):
- RIMKLB (ribosomal modification protein rimK like family member B): enables, ISS; IBA; IEA

GO term: citrate-L-glutamate ligase activity
Catalysis of the reaction: ATP + citrate + L-glutamate = ADP + phosphate + beta-citryl-L-glutamate.
Identifier: GO:0072591
Parent terms: is a ligase activity, forming carbon-nitrogen bonds
